2-acylglycerophosphocholine O-acyltransferase activity
Bos taurus, Gene Ontology annotations

Catalysis of the reaction: 2-acyl-sn-glycero-3-phosphocholine + acyl-CoA = 1,2-diacyl-sn-glycero-3-phosphocholine + CoA.

Identifier: GO:0047190
Parent terms: is a acyltransferase activity, transferring groups other than amino-acyl groups
Aspect: molecular function
Evidence codes: IEA electronic annotation

Genes annotated directly (2):
- LPGAT1 (lysophosphatidylglycerol acyltransferase 1): enables, IEA
- LPCAT4 (lysophosphatidylcholine acyltransferase 4): enables, IEA
